GO term: protein-ribulosamine 3-kinase activity
Species: Homo sapiens
Database: Gene Ontology annotations
Description: Catalysis of the reaction: ATP + a [protein]-N6-D-ribulosyl-L-lysine = ADP + a [protein]-N6-(3-O-phospho-D-ribulosyl)-L-lysine.
Identifier: GO:0102193
Parent terms: is a phosphotransferase activity, alcohol group as acceptor; is a catalytic activity, acting on a protein
Aspect: molecular function
Evidence codes: EXP inferred from experiment; IEA electronic annotation

Genes annotated directly (2):
- FN3K (fructosamine 3 kinase): enables, EXP PMID:14633848; IEA
- FN3KRP (fructosamine 3 kinase related protein): enables, EXP PMID:14633848; EXP PMID:15137908; IEA
